# PPP3R1

Organism: Homo sapiens
Source: Harmonizome dataset Pathway Commons Protein-Protein Interactions
Set type: interacting protein
Association: protein-protein associations from low-throughput or high-throughput protein-protein interaction data
Measurement: association by data aggregation

protein phosphatase 3, regulatory subunit B, alpha.  (NCBI Entrez Gene Database, 5534)

Genes (263):
PSMA4, PEBP1, ATP2B1, CABP2, TRPV2, MCOLN3, CATSPER3, CATSPERG, HTR3D, HADHB, DPYSL2, TUBB6, TRPC1, ASPH, TUBB8, EXOC4, CATSPER1, HNRNPA2B1, SYN2, CALU, LTN1, BAD, MCOLN2, CACNB2, RCN2,
TRPM8, FYCO1, SLC25A3, ATP2B3, NFATC4, TRPM6, ATP2B4, TUBB, CACNA1D, LPCAT2, NFATC2, TUBB4B, BCL2, UBC, ITPR2, CABP5, NAP1L2, EEF1A1, TRPV6, VAMP2, CRISPLD2, NFATC3, MAP1B, HSPA8, GNAI1,
ALB, GEMIN2, CKM, DDAH1, SGPL1, PRKAR2A, TRPC5, ITGA11, RAB1A, CAB39, MRPL16, EXOC1, DYNLL1, ANGPT2, PSMB3, IQCB1, PEA15, CACNA1E, PSMA1, FAR1, TRDN, BOLA2, TUBA4B, CNTNAP2, HSPB1,
PFDN2, CACNA2D3, CABP1, YWHAB, CDIPT, UCHL1, TUBA1B, CACNB4, BPNT1, YBX1, EIF5A, ITPR1, TUBB3, UBE2V1, TRIM21, CNGA1, THBS1, PAFAH1B1, LOX, HSPA5, PSMA6, PSMA3, ECH1, RYR3, RAB14,
TRPM7, HRNR, DNAJA1, DNM1, SMN2, CALB1, CACNB1, DSP, CATSPERD, GEMIN4, FH, OXCT1, YWHAZ, PSMA2, RYR1, ATP1A1, DCD, TPI1, MSR1, ANKAR, CATSPERB, FKBP1A, SFN, NAP1L1, CNGB1,
PSMB2, MYH9, TRPV3, FBXO2, ITPR3, P2RX1, TRPV5, CEP290, CACNG2, NUDT3, CRTC1, TP53, ELAVL1, RAB3C, YWHAE, MAP3K5, HIRIP3, TPCN2, ANXA2, RNH1, STIM1, GRIK2, HTR3B, HNRNPF, CLIC2,
PPIA, NFATC1, FKBP1B, MAPRE1, GRB10, PSMA7, GUK1, HSP90AA1, YWHAQ, CATSPER2, YWHAG, CACNA1B, SERPINH1, NUP188, RYR2, YWHAH, TRPC4, GDI2, HADHA, PRDX1, PPP3CA, ACTB, SQOR, HSPA6, TRAF3,
TRPV1, TPCN1, DRC4, PSMB6, ORAI1, MDH1, TRPC7, SEC16A, CATSPER4, PTPN11, TRPC4AP, TWF2, TRPM1, SVOPL, CACNA2D2, PPP1R1B, ERC2, ALDOA, TRPV4, PRKDC, EMD, SRI, MYO1C, PGK1, UBE2K,
RAB35, USP14, ATP6V1G2, ENO3, TRPC6, QDPR, NEFM, FLNA, TRPM3, ATP5F1A, GSTM1, STXBP1, MAG, TRPA1, GDI1, HTR3C, PCP4, CACNA1A, CKMT1A, ATP2B2, CALM1, TUBA1A, SPATA24, UBE3B, FLNC,
IQGAP3, DTD1, CKB, TUBA4A, DSG1, RRBP1, SLC5A3, TRPC3, SKP1, XPOT, CACNA1C, GAPDH, PDE4D, HTR3A, GPC4, PSMB5, TUBA1C, PSMA5, IGHG1, FSCN1, SH3BGRL2, CPLX1, PCP4L1, CACNB3, HBA2,
CALCOCO2, LDHAL6A, PSMB7, HSPA9, AKAP5, PSMB1, PGAM1, CACNG4, MCOLN1, TUBB2A, TRPM2, PGD, FLG2

Link: http://www.ncbi.nlm.nih.gov/gene/5534
